Organism: Rattus norvegicus
Source: Gene Ontology annotations
Aspect: biological process
Evidence codes: IBA biological aspect of ancestor; ISO sequence orthology

Genes annotated directly (4):
- Fancd2os (FANCD2 opposite strand): involved in, IBA; ISO
- Ggcx (gamma-glutamyl carboxylase): involved in, ISO
- Wnt4 (Wnt family member 4): involved in, ISO
- Dkkl1 (dickkopf like acrosomal protein 1): involved in, ISO

GO term: negative regulation of testosterone biosynthetic process
Any process that stops, prevents, or reduces the frequency, rate or extent of testosterone biosynthetic process.
Identifier: GO:2000225
Parent terms: is a negative regulation of steroid biosynthetic process; is a negative regulation of small molecule metabolic process; is a regulation of testosterone biosynthetic process
Regulates: negatively regulates testosterone biosynthetic process
